# protein de-ADP-ribosylation

Organism: Gallus gallus
Source: Gene Ontology annotations
Aspect: biological process
Evidence codes: IBA biological aspect of ancestor; IEA electronic annotation

The process of removing one or more ADP-ribose residues from a protein.

Genes annotated directly (2):
- OARD1 (O-acyl-ADP-ribose deacylase 1): involved in, IEA
- ADPRH (ADP-ribosylarginine hydrolase): involved in, IEA; IBA

Further genes annotated to more specific terms (1):
- ADPRHL2 (ADP-ribosylhydrolase like 2)

Identifier: GO:0051725
Synonyms: poly(ADP-ribose) removal from protein; protein amino acid de-ADP-ribosylation; protein poly(ADP-ribose) catabolic process; protein poly(ADP-ribose) catabolism; protein poly(ADP-ribose) degradation; protein poly(ADP-ribose) hydrolysis
Parent terms: is a protein modification process
Child terms with annotated genes: peptidyl-serine ADP-deribosylation (1); peptidyl-glutamate ADP-deribosylation (1)
